microRNA set: ovarian cumulus expansion (GO:0001550)
Species: Homo sapiens
Database: miEAA, GO Annotations indirect mature

microRNAs (98):
hsa-miR-19b-2-5p, hsa-miR-302f, hsa-miR-24-3p, hsa-miR-526b-3p, hsa-miR-29a-3p, hsa-miR-4295, hsa-miR-2116-3p, hsa-miR-6822-5p, hsa-miR-454-3p, hsa-miR-19b-3p, hsa-miR-548g-5p, hsa-miR-3663-3p, hsa-miR-4528, hsa-miR-519a-3p, hsa-miR-548aj-5p, hsa-miR-29c-3p, hsa-miR-4642, hsa-miR-301b-3p, hsa-miR-3923, hsa-miR-519c-3p, hsa-miR-6885-3p, hsa-miR-130b-3p, hsa-miR-6844, hsa-miR-519b-3p, hsa-miR-186-3p,
hsa-miR-548aw, hsa-miR-4674, hsa-miR-3666, hsa-miR-6715b-3p, hsa-miR-548f-5p, hsa-miR-298, hsa-miR-181a-5p, hsa-miR-4797-5p, hsa-miR-5584-5p, hsa-miR-4735-5p, hsa-miR-4524a-5p, hsa-miR-4433b-3p, hsa-miR-4437, hsa-miR-6750-5p, hsa-miR-135a-3p, hsa-miR-759, hsa-miR-19a-3p, hsa-miR-548c-3p, hsa-miR-323a-3p, hsa-miR-125b-5p, hsa-miR-8059, hsa-miR-106a-5p, hsa-miR-4713-5p, hsa-miR-548x-5p, hsa-miR-769-5p,
hsa-miR-629-3p, hsa-miR-19b-1-5p, hsa-miR-6792-3p, hsa-miR-6501-3p, hsa-miR-29b-3p, hsa-miR-656-3p, hsa-miR-103a-2-5p, hsa-miR-130a-3p, hsa-miR-93-5p, hsa-miR-374b-3p, hsa-miR-4275, hsa-miR-571, hsa-miR-548az-5p, hsa-miR-4715-5p, hsa-miR-624-5p, hsa-miR-1468-3p, hsa-miR-19a-5p, hsa-miR-22-3p, hsa-miR-4705, hsa-miR-519d-3p, hsa-miR-106b-5p, hsa-miR-548t-5p, hsa-miR-4524b-5p, hsa-miR-4471, hsa-miR-301a-3p,
hsa-miR-5002-3p, hsa-miR-335-5p, hsa-miR-3977, hsa-miR-1236-5p, hsa-miR-4691-5p, hsa-miR-302c-5p, hsa-miR-124-3p, hsa-miR-219a-1-3p, hsa-let-7a-5p, hsa-miR-8065, hsa-miR-576-5p, hsa-miR-3143, hsa-miR-20b-5p, hsa-miR-150-5p, hsa-miR-6867-3p, hsa-miR-532-3p, hsa-miR-4668-3p, hsa-miR-20a-5p, hsa-miR-17-5p, hsa-miR-6504-3p, hsa-miR-4786-5p, hsa-miR-2052, hsa-miR-9500
